Gene list: increased interferon-gamma secretion
Species: Mus musculus (genes given as human orthologs)
Database: Harmonizome dataset MPO Gene-Phenotype Associations
Description: increase in the production or release of the major interferon produced by mitogenically or antigenically stimulated lymphocytes that is involved in immunoregulation (Mammalian Phenotype Ontology, MP_0008566)
Link: http://www.informatics.jax.org/searches/Phat.cgi?id=MP:0008566
Set type: phenotype
Association: gene-phenotype associations from phenotyping studies of knockout mice
Measurement: association by various assays depending on phenotype

Genes (100):
B3GNT6 BIRC2 BIRC3 CASP12 CCR1 CCR2 CCR4 CCR5 CCR6 CD19 CD247 CD274 CD276 CD28 CD86 CLEC4D CLEC6A CLNK COMT CTLA4 DMD DTX1 DUSP10 E2F1 EBI3
EFS FLG GADD45B GATA3 GNAI2 GPR15 GPR34 HCST HIF1A ICOSLG IDO1 IFNB1 IFNGR1 IL10 IL10RB IL13 IL13RA2 IL20RB IL21R IL27 IL27RA IL4 IL5 IL6ST ITGB2
ITK KLRK1 LAT LAT2 LGALS1 MARCO MARK2 MBP MEFV MMP1 MMP9 MST1R MUC2 NFIL3 NFKBID NLRP3 NOS2 PDCD1LG2 PDLIM2 PECAM1 PILRB PPARG PRF1 PTPN2 RHBDD3
RNF128 RSAD2 SH2D1B SIT1 SOCS2 SSTR4 STAT6 STK17B STK4 STX11 TGFB1 TIMD4 TIPE2 TNF TNFRSF21 TNFSF10 TNFSF12 TNFSF13 TRIM27 TSC22D3 TSLP VIPR2 VTCN1 ZBTB7B ZC3H12A
